microRNA set: protein localization to actin cytoskeleton (GO:1903119)
Species: Mus musculus
Database: miEAA, GO Annotations indirect mature

microRNAs (2):
mmu-miR-26a-5p, mmu-miR-7b-5p
